# cellular respiration

Organism: Saccharomyces cerevisiae S288C
Source: Gene Ontology annotations
Aspect: biological process
Evidence codes: IBA biological aspect of ancestor; IDA direct assay; IEA electronic annotation; IEP expression pattern; IGI genetic interaction; IMP mutant phenotype; RCA reviewed computational analysis; TAS traceable author statement

The enzymatic release of energy from inorganic and organic compounds (especially carbohydrates and fats) which either requires oxygen (aerobic respiration) or does not (anaerobic respiration).

Genes annotated directly (28):
- COB (cytochrome b): involved in, IDA PMID:10764779
- COQ10 (ubiquinone-binding protein COQ10): involved in, IEA
- COR1 (ubiquinol--cytochrome-c reductase subunit COR1): involved in, IDA PMID:10764779
- COX1 (cytochrome c oxidase subunit 1): involved in, IDA PMID:7851399
- COX12 (cytochrome c oxidase subunit VIb): involved in, IDA PMID:7851399
- COX3 (cytochrome c oxidase subunit 3): involved in, IDA PMID:7851399
- COX7 (cytochrome c oxidase subunit VII): involved in, IDA PMID:7851399
- CYT1 (ubiquinol--cytochrome-c reductase catalytic subunit CYT1): involved in, IDA PMID:10764779
- DMO1 (Dmo1p): involved in, IMP PMID:10628851
- KGD1 (alpha-ketoglutarate dehydrogenase KGD1): involved in, TAS PMID:9175438; RCA
- KGD2 (dihydrolipoyl transsuccinylase): involved in, IMP PMID:2115121; RCA
- LPD1 (dihydrolipoyl dehydrogenase): involved in, IMP PMID:3528755; RCA
- MIX14 (Mix14p): involved in, IBA
- QCR10 (ubiquinol--cytochrome-c reductase subunit 10): involved in, IDA PMID:10764779
- QCR2 (ubiquinol--cytochrome-c reductase subunit 2): involved in, IDA PMID:10764779
- QCR6 (ubiquinol--cytochrome-c reductase subunit 6): involved in, IDA PMID:10764779
- QCR7 (ubiquinol--cytochrome-c reductase subunit 7): involved in, IDA PMID:10764779
- QCR8 (ubiquinol--cytochrome-c reductase subunit 8): involved in, IDA PMID:10764779
- QCR9 (ubiquinol--cytochrome-c reductase subunit 9): involved in, IDA PMID:10764779
- RIP1 (ubiquinol--cytochrome-c reductase catalytic subunit RIP1): involved in, IDA PMID:10764779
- RSF1 (Rsf1p): involved in, IEA
- SDH1 (succinate dehydrogenase flavoprotein subunit SDH1): involved in, IGI with SDH9 PMID:16232921; IGI with SDH2 PMID:16232921; IMP PMID:16232921; IGI with SDH9 PMID:9730279; 2 more
- SDH2 (succinate dehydrogenase iron-sulfur protein subunit SDH2): involved in, IGI with SDH1 PMID:16232921; IMP PMID:16232921
- SDH3 (succinate dehydrogenase cytochrome b subunit SDH3): involved in, IMP PMID:16232921
- SDH4 (succinate dehydrogenase membrane anchor subunit SDH4): involved in, IMP PMID:16232921
- SDH8 (Sdh8p): involved in, IGI with UniProtKB:Q5VUM1 PMID:24954416; IGI with UniProtKB:Q9VLU6 PMID:24954416
- SDH9 (succinate dehydrogenase SDH9): involved in, IGI with SDH1 PMID:16232921; IMP PMID:16232921; IGI with SDH1 PMID:9730279; IEA
- YLR294C: involved in, IEP PMID:10586881

Complexes and other annotated entities (3):
- Mitochondrial respiratory chain complex III: involved in, IDA PMID:10764779
- Mitochondrial respiratory chain complex IV, COX5A variant: involved in, IDA PMID:7851399
- Mitochondrial respiratory chain complex IV, COX5B variant: involved in, IDA PMID:7851399

Further genes annotated to more specific terms (109):
AAC1, AAC3, AAG1, ACO1, ACO2, AI2, AI3, AI4, AI5_ALPHA, AIF1, ALG6, ALG7, ATP15, ATP2, ATP20, ATP5, BI2, BI3, BI4, CBP1, CDC19, CIR2, CIT1, CIT2, CIT3,
COQ5, COX11, COX13, COX2, COX4, COX5A, COX5B, COX6, COX8, COX9, CYC1, CYC7, EMI2, ENO1, ENO2, ERR1, ERR2, ERR3, ETR1, FBA1, FBP1, FUM1, GDS1, GLK1, GPM1,
GPM2, GPM3, HHT1, HHT2, HXK1, HXK2, IDH1, IDH2, IDP1, IDP2, IDP3, ISF1, JAC1, KGD4, LAT1, LSC1, LSC2, MAE1, MAM33, MBR1, MDH1, MDH2, MDH3, MIX17, MTC3,
NCA2, NCA3, NDI1, NGK1, OAR1, PAH1, PDA1, PDB1, PDX1, PET20, PET9, PFK1, PFK2, PGI1, PGK1, PLN1, PPA2, PSD1, PUF3, PYC1, PYC2, PYK2, RIB3, RMD9, SDH5,
SHH3, SHH4, SLS1, TAZ1, TDH1, TDH2, TDH3, TPI1, YFH1

Identifier: GO:0045333
Synonyms: oxidative metabolic process; oxidative metabolism
Parent terms: is a energy derivation by oxidation of organic compounds
Child terms with annotated genes: aerobic respiration (130); anaerobic respiration (2); respiratory electron transport chain (45)
